PMC3108467__F4
Homo sapiens, Harmonizome dataset PFOCR Pathway Figure Associations 2024

IFN signaling pathway coded with identified proteins on day 7 postinfection (Pathway Figure Optical Character Recognition, )

Study: PMC3108467
Link: https://pfocr.wikipathways.org/figures/PMC3108467__F4.html
Set type: pathway
Association: protein-pathway associations extracted from figures in published literature
Measurement: association by literature curation

Genes (10):
- IFNG (interferon gamma)
- IRF9 (interferon regulatory factor 9)
- IRF1 (interferon regulatory factor 1)
- BAX (BCL2 associated X, apoptosis regulator)
- GBP1 (guanylate binding protein 1)
- PIAS1 (protein inhibitor of activated STAT 1)
- BST2 (bone marrow stromal cell antigen 2)
- TYMP (thymidine phosphorylase)
- PAICS (phosphoribosylaminoimidazole carboxylase and phosphoribosylaminoimidazolesuccinocarboxamide synthase)
- IFI35 (interferon induced protein 35)
